Compound: ILOMASTAT
Species: Homo sapiens
Database: DGIdb

Targets (18):
- MMP15 (matrix metallopeptidase 15): inhibitor; GuideToPharmacology
- ADAM12 (ADAM metallopeptidase domain 12): inhibitor; GuideToPharmacology
- MMP12 (matrix metallopeptidase 12): inhibitor; GuideToPharmacology, TTD
- ADAM17 (ADAM metallopeptidase domain 17): inhibitor; GuideToPharmacology
- MMP1 (matrix metallopeptidase 1): inhibitor; GuideToPharmacology
- MMP14 (matrix metallopeptidase 14): inhibitor; GuideToPharmacology, TTD
- MMP26 (matrix metallopeptidase 26): inhibitor; GuideToPharmacology
- MMP9 (matrix metallopeptidase 9): inhibitor; GuideToPharmacology, TTD
- ADAM9 (ADAM metallopeptidase domain 9): inhibitor; GuideToPharmacology
- MMP8 (matrix metallopeptidase 8): inhibitor; GuideToPharmacology, TTD
- MMP13 (matrix metallopeptidase 13): inhibitor; GuideToPharmacology, TTD
- MMP7 (matrix metallopeptidase 7): inhibitor; GuideToPharmacology
- MMP3 (matrix metallopeptidase 3): inhibitor; GuideToPharmacology, TTD
- ADAM10 (ADAM metallopeptidase domain 10): inhibitor; GuideToPharmacology
- MMP16 (matrix metallopeptidase 16): inhibitor; GuideToPharmacology
- MMP21 (matrix metallopeptidase 21): TTD
- MMP17 (matrix metallopeptidase 17): inhibitor; GuideToPharmacology
- MMP2 (matrix metallopeptidase 2): inhibitor; GuideToPharmacology, TTD
